Syncytiotrophoblast cell, Embryo
Homo sapiens, CellMarker 2.0

Papers: Blastocyst-like structures generated from human pluripotent stem cells. Nature 2021 (PMID 33731924)
Tissue: Embryo
Condition: normal

Marker genes (1):
- SDC1 (syndecan 1): experiment (PMID 33731924)
